microRNA set: GO0008499 udp galactose:beta n acetylglucosamine beta 1 3 galactosyltransferase activity
Species: Homo sapiens
Database: miEAA, miRWalk GO mature

microRNAs (9):
- hsa-miR-192-5p
- hsa-miR-26b-5p
- hsa-miR-375-3p
- hsa-miR-21-5p
- hsa-miR-1-3p
- hsa-miR-124-3p
- hsa-miR-132-3p
- hsa-miR-215-5p
- hsa-miR-125b-5p
